microRNA set: mir-146
Species: Homo sapiens
Database: miEAA, miRBase Family precursor

microRNAs (2):
hsa-mir-146a, hsa-mir-146b
